endocytic vesicle
Mus musculus, Gene Ontology annotations

A membrane-bounded intracellular vesicle formed by invagination of the plasma membrane around an extracellular substance. Endocytic vesicles fuse with early endosomes to deliver the cargo for further sorting.

Identifier: GO:0030139
Synonyms: endocytotic transport vesicle; endocytotic vesicle
Parent terms: is a cytoplasmic vesicle
Child terms with annotated genes: endocytic vesicle membrane (106); clathrin-coated endocytic vesicle (27); phagocytic vesicle (153); endocytic vesicle lumen (3)
Aspect: cellular component
Evidence codes: IBA biological aspect of ancestor; IDA direct assay; IEA electronic annotation; ISO sequence orthology; ISS sequence or structural similarity

Genes annotated directly (33):
- Amn (amnionless): is active in, IBA | located in, ISO; IEA
- Arf6 (ARF GTPase 6): is active in, IBA | located in, ISS; IEA; ISO
- Cubn (cubilin): located in, IDA (part of endodermal cell; part of primitive endoderm) PMID:15616221; IEA; ISO
- Egfr (epidermal growth factor receptor): located in, IDA PMID:10534613; ISO; IEA
- Ehd1 (EH-domain containing 1): is active in, IBA | located in, IDA PMID:12121420
- Ehd3 (EH-domain containing 3): is active in, IBA | located in, IDA PMID:12121420
- Ffar4 (free fatty acid receptor 4): located in, IDA PMID:15619630
- Itsn1 (intersectin 1 (SH3 domain protein 1A)): located in, IDA PMID:17875942
- Kif5b (kinesin family member 5B): located in, IDA (part of liver) PMID:17360972
- Kifc1 (kinesin family member C1): located in, IDA (part of liver) PMID:17360972
- Lpar1 (lysophosphatidic acid receptor 1): colocalizes with, IEA; ISO
- Lpar2 (lysophosphatidic acid receptor 2): colocalizes with, IEA; ISO
- Lrp2 (low density lipoprotein receptor-related protein 2): located in, IDA (part of endodermal cell; part of primitive endoderm) PMID:15616221; IEA
- Myo6 (myosin VI): is active in, IBA | located in, ISO
- Nrxn1 (neurexin I): located in, ISO; ISS
- Ocln (occludin): located in, IDA PMID:15528189
- Pik3c2b (phosphatidylinositol-4-phosphate 3-kinase catalytic subunit type 2 beta): located in, IDA PMID:17875942
- Plekhg5 (pleckstrin homology and RhoGEF domain containing G5): is active in, IBA | located in, IDA PMID:21543326
- Rab11fip4 (RAB11 family interacting protein 4 (class II)): is active in, IBA | located in, ISS; IEA; ISO
- Rab13 (RAB13, member RAS oncogene family): located in, IDA PMID:21543326; IEA; ISO
- Rab5a (RAB5A, member RAS oncogene family): is active in, IBA | located in, IDA PMID:8197185; IEA
- Rab5b (RAB5B, member RAS oncogene family): is active in, IBA | located in, IDA PMID:7789520; IEA
- Rab5c (RAB5C, member RAS oncogene family): is active in, IBA | located in, IDA PMID:7789520; IEA
- Rabep1 (rabaptin, RAB GTPase binding effector protein 1): is active in, IBA | located in, ISS; IEA; ISO
- Rala (Ras like proto-oncogene A): colocalizes with, IEA; ISO
- Rapgef2 (Rap guanine nucleotide exchange factor (GEF) 2): is active in, IBA | located in, IEA; ISO
- Rapgef6 (Rap guanine nucleotide exchange factor (GEF) 6): is active in, IBA | located in, IEA; ISO
- Rin3 (Ras and Rab interactor 3): is active in, IBA | located in, IEA; ISO
- Sh3kbp1 (SH3-domain kinase binding protein 1): located in, IDA PMID:21830225
- Sphk1 (sphingosine kinase 1): located in, IDA PMID:27806293
- Tirap (toll-interleukin 1 receptor (TIR) domain-containing adaptor protein): located in, IDA PMID:16751103
- Trf (transferrin): located in, IDA PMID:12121420; IEA; ISO PMID:15229288; ISO PMID:15292400
- Vamp4 (vesicle-associated membrane protein 4): located in, IEA

Genes annotated directly: is active in, IBA (14):
- Ehd2 (EH-domain containing 2)
- Ehd4 (EH-domain containing 4)
- Gapvd1 (GTPase activating protein and VPS9 domains 1)
- Heatr5a (HEAT repeat containing 5A)
- Heatr5b (HEAT repeat containing 5B)
- Rab11fip3 (RAB11 family interacting protein 3 (class II))
- Rab20 (RAB20, member RAS oncogene family)
- Rab24 (RAB24, member RAS oncogene family)
- Rabgef1 (RAB guanine nucleotide exchange factor (GEF) 1)
- Rin1 (Ras and Rab interactor 1)
- Rin2 (Ras and Rab interactor 2)
- Rinl (Ras and Rab interactor-like)
- Stam2 (signal transducing adaptor molecule (SH3 domain and ITAM motif) 2)
- Vps9d1 (VPS9 domain containing 1)

Genes annotated directly: located in, ISS; IEA; ISO (7):
- Hyal2 (hyaluronoglucosaminidase 2)
- Flot2 (flotillin 2)
- Arrb2 (arrestin, beta 2)
- Dpp4 (dipeptidylpeptidase 4)
- Dab2ip (disabled 2 interacting protein)
- Igf2r (insulin-like growth factor 2 receptor)
- Ecpas (Ecm29 proteasome adaptor and scaffold)

Genes annotated directly: located in, IEA; ISO (5):
Avpr1a, Abca1, Apoa1, Avpr2, Rab17

Genes annotated directly: located in, ISO (12):
- Gipc1 (GIPC PDZ domain containing family, member 1)
- Ang2 (angiogenin, ribonuclease A family, member 2)
- Stx7 (syntaxin 7)
- Cd2ap (CD2-associated protein)
- Drd3 (dopamine receptor D3)
- Ang3 (angiogenin, ribonuclease A family, member 3)
- Ang4 (angiogenin, ribonuclease A family, member 4)
- Dysf (dysferlin)
- Lck (lck proto-oncogene, Src family tyrosine kinase)
- Ang5 (angiogenin, ribonuclease A family, member 5)
- Pld1 (phospholipase D1)
- Ang6 (angiogenin, ribonuclease A family, member 6)

Genes annotated directly: located in, ISS; ISO (4):
- Ang (angiogenin, ribonuclease, RNase A family, 5)
- Nlgn3 (neuroligin 3)
- Dnm1 (dynamin 1)
- Vps11 (VPS11, CORVET/HOPS core subunit)

Genes annotated directly: located in, ISO; IEA (4):
Amelx, Amot, Ccl2, Drd2

Further genes annotated to more specific terms (181):
Vps26b, Scarb2, Mtor, H2-Q4, Stxbp1, Rab31, Evl, Ftl1, H2-M10.3, Dnm2, H2-M11, Ston1, H2-M10.2, Mpo, Trim14, Rab32, H2-M10.6, Rab7b, Rab11b, Unc93b1, Pikfyve, Snap91, H2-M10.4, Pip4p2, Fth1,
Unc13b, Tlr7, Slc18a3, Tlr1, Tyrp1, Fmnl1, Stx11, Stx12, Btbd8, Rap1a, Kif16b, Rab38, Appl2, Myo1e, Rab11a, Stx4a, Slc15a2, H2-T3, Pla2g5, H2-D1, Stx8, Syt11, Adam8, Tapbp, H2-Q9,
Srgap2, Vim, Vamp8, Slc11a1, Myo18a, Coro1a, Rab35, Rab14, Ap2s1, Anxa3, Rnf115, Sgip1, Cdc42ep2, Mcoln1, Ap2a1, Rab8b, Mpeg1, Rab11fip5, Dmbt1, Tlr6, Clec4e, Scimp, Rab43, Irgm1, Rab8a,
H2-M10.1, Hvcn1, Appl1, B2m, Elane, H2-M5, Csf3, Ap2a2, Uvrag, H2-M9, Slamf1, Myo1c, Inpp5b, Calr, Vamp3, Tlr9, Cd82, Tlr2, H2-Q6, H2-Q1, H2-T23, Eps15, Havcr1, H2-K1, Flnb,
Dync1li1, Nod1, Rapgef1, Ap2b1, Rab23, Capg, Cpne6, Syk, Ngfr, H2-T22, Stxbp2, H2-M10.5, Rab9, H2-Q10, Myh9, Pik3c3, Scara5, Syt7, Cybb, Tap1, H2-M3, H2-M1, Cdc42, H2-Q8, Stxbp4,
Pld4, Slc9a9, Rab39a, Tcirg1, Lamp1, Pfpl, Tbc1d5, H2-L, Inpp5f, Epn2, Snx3, Pip4p1, H2-Q7, Rilp, Rab22a, Actg1, Nod2, H2-T24, Cltc, Becn1, 2410137M14Rik, Stx6, Smo, Rab34, H2-T5,
Ocrl, Rab9b, Ap2m1, Rab10, Lamp2, Rab12, Ctla4, H2-Q2, Lmbrd1, Cdc42ep4, Slc48a1, Was, Ston2, Vamp7, Anxa11, H2-M2, Csf3r, Zyx, Gsn, Sec61a1, Mtmr4, Stxbp3, Ctss, Atg14, Slc5a7,
Ambra1, Lrrk2, Cemip, Zdhhc5, H2-T27, Rab7
